GO term: carbohydrate kinase activity
Species: Saccharomyces cerevisiae S288C
Database: Gene Ontology annotations
Description: Catalysis of the transfer of a phosphate group, usually from ATP, to a carbohydrate substrate molecule.
Identifier: GO:0019200
Parent terms: is a kinase activity
Child terms with annotated genes: galactokinase activity (2); hexokinase activity (5); ribokinase activity (1); D-xylulokinase activity (1); phosphofructokinase activity (6); D-ribulokinase activity (2); N-acetylglucosamine kinase activity (1)
Aspect: molecular function
Evidence codes: IEA electronic annotation

Genes annotated directly (1):
- NGK1 (hexokinase): enables, IEA

Further genes annotated to more specific terms (16):
- GAL1 (galactokinase)
- EMI2 (putative glucokinase)
- GAL3 (transcriptional regulator GAL3)
- PFK26 (6-phosphofructo-2-kinase)
- GLK1 (glucokinase)
- HXK2 (hexokinase 2)
- HXK1 (hexokinase 1)
- YDR109C (putative phosphotransferase)
- PFK27 (6-phosphofructo-2-kinase)
- PFK2 (6-phosphofructokinase subunit beta)
- XKS1 (xylulokinase)
- PFK1 (6-phosphofructokinase subunit alpha)
- RBK1 (putative ribokinase)
- MPA43 (Mpa43p)
- FBP26 (fructose-2,6-bisphosphatase)
- YLR345W (bifunctional fructose-2,6-bisphosphate 2-phosphatase/6-phosphofructo-2-kinase)
